DISEASES Text-mining Gene-Disease Association Evidence Scores
Organism: Homo sapiens
Source: Harmonizome
gene-disease co-occurrence scores from text-mining biomedical abstracts

KCNQ2, KCNA6, PRRT2, KCNA2, KCNA1, KCNQ3 (benign neonatal seizures; A neonatal period electroclinical syndrome that is characterized by tonic-clonic seizures in newborns occurring within the first seven days of life and ceasing within the first 15 weeks of life and has_material_basis_in autosomal dominant inheritance of voltage-gated potassium channels or a chromosomal inversion. (Human Disease Ontology, DOID_14264))
SCRT1, SDC1, SYP, NCAM1, ENO2, CDH1 (extrahepatic bile duct adenocarcinoma; An extrahepatic bile duct carcinoma that derives_from epithelial cells of glandular origin. (Human Disease Ontology, DOID_3495))
MYCL, CD6, MSH2, MLH1, IL2 (lower lip cancer)
ALLC, HMBS, PMP22, CBS (asymmetric motor neuropathy)
PDPN (eccrine papillary adenocarcinoma)
NOTCH1 (c-p angle neurinoma)
KIF11, PRAC1 (autosomal dominant microcephaly; OMIM mapping confirmed by DO. [SN]. (Human Disease Ontology, DOID_14725))
PTEN, AR, PGR, EGFR, ERBB2 (intraductal breast neoplasm)
AR (breast apocrine carcinoma)
MBTPS2, BCHE, TTR (autonomic peripheral neuropathy)
SYP, ENO2 (carotid body cancer; A vascular cancer that is characterized by an encapsulated, firm round mass at the bifurcation of the common carotid artery. (Human Disease Ontology, DOID_8731))
IHH (acrocapitofemoral dysplasia; OMIM mapping confirmed by DO. [SN]. (Human Disease Ontology, DOID_0050604))
APOE, APOC2, SERPINB6, APOB, MGAM, LPA (hyperlipoproteinemia type iii)
STK11, CDX2, KRT20, CHGA, KRT7 (vaginal benign neoplasm)
HBA1, F3, HBA2, SMUG1, F2 (bone epithelioid hemangioma)
SLC52A3, SLC52A1, UBQLN2, UBQLN1, NAIP, C9orf72 (brown-vialetto-van laere syndrome; OMIM mapping confirmed by DO. [SN]. (Human Disease Ontology, DOID_0050694))
PTGER4, CALB2, CD5, TG (papillary thymic adenocarcinoma)
TAT, NF2, FLI1, PAX3, TP53 (small cell sarcoma)
PGRMC1, F3, PLAT, F2 (cerebral falx meningioma)
MUC5B, MUC1, PGR (breast mucoepidermoid carcinoma)
SLC18A3, CST7, CALB1, LMNA (ulnar nerve lesion)
LGALS7, PCSK9 (gastric papillary adenocarcinoma)
PCLAF, HTRA2, PLAT (lateral myocardial infarction)
UPK3A, KRT7 (renal pelvis transitional cell carcinoma)
CTSD, ESR1, ERBB2, TP53 (endometrial clear cell adenocarcinoma)
SMUG1 (prostate neuroendocrine neoplasm)
LALBA, TG (breast cystic hypersecretory carcinoma)
PDLIM4, PEG10, WDFY2, RELA (multiple personality disorder; A dissociative disorder that involves the simultaneous display of multiple distinct identities or personalities. (Human Disease Ontology, DOID_10934))
LCT, TREH (intestinal disaccharidase deficiency)
CBARP, RNF8, CALD1 (morgagni cataract)
